Organism: Homo sapiens
Source: Enrichr library DisGeNET
Set type: genes associated with a disease
Resource: https://www.disgenet.org

Genes (75):
TMPO, CALD1, LMNA, RBM20, BAG3, TTN-AS1, TXNRD2, CASZ1, TAFAZZIN, CRYAB, PLN, HSPA1B, TCAP, TNNC1, ANKRD1, BCAP31, ZNF569, LDB3, MYL2, PDLIM7, SGCD, SDHA, MYH6, PSEN1, DSG2,
FHL2, MYOG, ZNF436, ABCC9, CMD1B, PSEN2, RAF1, TNNT2, TBX20, MYPN, LAG3, ACTN2, CHRM2, PPIF, DMD, PEDS1-UBE2V1, ERBIN, SCN5A, UBE2V1, DES, TAF1A, MYEF2, PEDS1, MYH7, LAMA4,
ZNF629, TPM1, KCNJ12, NEXN, HSP90AA1, CSRP3, NEBL, TNNI3, ZNF763, MEF2A, DOLK, SRA1, PRDM16, ACTC1, TTN, GATAD1, MYBPC3, ZNF253, SOX9, FKTN, VCL, HAND1, FLNC, RREB1, REN

Gene set: Familial dilated cardiomyopathy
